Organism: Drosophila melanogaster
Source: FlyBase phenotype annotations (phenotypic class, or the anatomical structure affected)

Genes whose perturbation gives this phenotype (7):
- Cpes (Ceramide phosphoethanolamine synthase): Cpes<KO> PMID:30185559
- E(z) (Enhancer of zeste): E(z)<731> (ectopic, somatic clone) PMID:16495309
- gcm: gcm<N7-4> PMID:11532931; gcm<26> PMID:11532931; gcm<26> PMID:16362045
- hkb (huckebein): hkb<2> PMID:16362045
- Lac (Lachesin): Lac<unspecified> PMID:16682215
- spdo (sanpodo): spdo<K433> PMID:9550717; spdo<C55> PMID:9550717; spdo<G104> PMID:9550717
- sws (swiss cheese): sws<1> PMID:15772346

Further genes annotated to more specific terms (61):
abd-A amn bif bmm bnl Bsg CSN5 dap Dr drpr egh ey eya Fak fand fkh foi Gba1b gish Hem hh htl jing mam Manf
Marf MetRS-m mir-285 mir-31a mira morgue N ND-42 Nf1 not numb P5CS pnt poe pros pyr repo robo1 robo2 robo3 S Sdc Sgf11 sicily sim
Smox so spi spz3 stumps ths tin Tre1 Ubqn Ubx vnd

Phenotype: CNS glial cell
Glial cell of the central nervous system.
Identifier: FBbt:00001256
Parent terms: is a glial cell; part of central nervous system
Child terms with annotated genes: CNS surface glial cell (18); cell body glial cell (8); neuropil glial cell (17); embryonic longitudinal glial cell (13); support cell of the dorsal bipolar dendritic cell (3); embryonic central brain glial cell (4); lamina anlage glial cell (8); adult CNS glial cell (22); embryonic posterior midline glial cell (1)
